FUS HepG2
Homo sapiens, ENCODE eCLIP, as collected in the RBP Gene Set Collection v1.0

Content: genes whose RNA carries reproducible eCLIP peaks of the protein in the named cell line

Bound RNAs (386):
GPRC5C ERGIC1 ZBTB7A NEAT1 STAG3L5P-PVRIG2P-PILRB NOL4L PRMT2 DENND5B ZGPAT TBC1D22A SLC35H1 AMDHD2 FNDC3B PPP2R2D HMGCR COCH FARP1 HIPK2 PFKFB4 NEU4 KDM4B RBAK-RBAKDN OAZ1 HMGN1 SF1
PKM KRABD5 RGS12 H4C8 BNIP3 ARID3A ZNF644 SSBP4 ZC3H3 SPRED2 TGIF2 NISCH TAF1 GSE1 NINL NEDD9 FDFT1 CDYL TMEM161B-DT ARID1B SOCS5 NAXD CCDC92 PPARG PTP4A3
HECTD1 HNRNPH1 RAB11FIP3 TMEM181 HNF4A HABP4 CARHSP1 AKT1 FREM1 PAQR8 YWHAE MAFG GPR35 STK25 NCOA2 ERRFI1 TTC38 NDST1 HS6ST1 GMDS BSG AGAP1-IT1 MAP2K3 ALOX12P2 METTL22
WDR1 TFRC CMIP MTFR1L SBNO2 CCNL2 PPP1R37 SON DHX8 SNHG14 BCAR1 CHST15 SNHG7 ZEB1 MACROD1 NUP210 NAP1L1 EFHC1 MAD1L1 DHFR SPG7 HMGA2 NFE2L2 LONRF1 LRP5
TPD52L2 ACSF2 PTTG1IP ALOXE3P1 ANKRD11 HDLBP GPI SETD5 TVP23C-CDRT4 ARHGEF10L ARHGAP5 UBC RER1 TCF7L2 SS18L1 CEP43 RANBP1 ZC3H7B MCRIP1 LDHA RBM25 SH3BP4 RAD23B LRP5L CDRT4
PFKL RPS6KA3 SPATS2L KLC1 PNPLA2 ANP32A CCDC82 PEG10 HPCAL1 FGFR4 CPSF6 ZFHX3 SEPTIN9 CXXC5 RRBP1 TMEM45B SYNJ2 PUM2 DYNLL2 PSPC1 PTBP1 FAR2P1 SHANK2 ROCK2 SDC2
EEF1D SKI WDR6 WDR33 SLC2A1 VAV2 DLC1 RAB1A TRIM8 LRMDA ATP11A RTKN NDRG1 NDUFAB1 MIR17HG RREB1 PTPRK NXN GUSBP18 ARFGEF2 AFF1 GREB1 AGT CAPN15 NEK6
TF AFDN-DT MTCL2 WDR45B ZNRF3 SMAD3 ITGB1BP1 PTPRN2 PPIA HSD17B12 MATR3 SND1 UBE2D2 HNRNPH3 MAP4K4 ZFPM1 IGF1R NKD1 ZNF587 MAGI1 SLC16A3 NECAB3 TSPAN9 SH3PXD2A AGFG2
PLXNB1 BRD4 KCNQ1OT1 MTSS1 ZMIZ1 TTYH3 CFB TAF4 ORMDL1 PECR NELFCD MAFK SMYD3 HS3ST3B1 RPS24 DIP2C HNRNPF CREB3L2 CYP27A1 BPIFB2 SLCO4A1 ORC4 PRDM10 C2orf72 RBM14
VGLL4 APEX1 MREG TNS3 PLCB1 BRD2 XPO1 SREBF1 LINC01118 CCDC183 ZHX2 MAGI2 EPS15L1 NUS1 ATF7IP2 NUP42 FUS ENC1 SNTB1 PEG3 PRRC2B ARHGEF16 ARRDC1 ZNF516 CCT4
PRCP MARK4 GAK SOS1 FANCL CTBP1 SCARB1 TTC3 SLC7A5 FTX CAPRIN2 FOXK2 HLF SERGEF TVP23C EWSR1 LDLRAD4 TMEM263 RSPRY1 TBC1D14 TMEM51 OLA1 SLC2A14 LARP4B DCAF8
PI4KAP1 ZIM2 PURPL DNAJC5 LARP1 SRSF2 ACAP3 RBM12 IRF3 CHLSN RBAK RXRA SLC66A2 TRIP12 RORA TASOR2 PLD1 ONECUT1 OXLD1 ERF ATRN DAZAP1 CROCCP2 HDAC4 MAN2A1
ARF1 NEDD4L FGFR3 EIF4A1 ZNF444 MAVS MTX2 MRPL45 AMD1 ANKRD17 NOTUM TCEA2 KIF5C-AS1 GPC3 ASPSCR1 TRIM71 DIDO1 RBM14-RBM4 LINC00511 LSS SHB ATP5F1B CADM1 SLC25A36 MXD4
UBE2J2 ANKLE2 SENP3-EIF4A1 AKR1A1 TNK2 RHBG MARCHF7 TET3 ASGR1 SMAD3-DT KHNYN DNAJB6 AGAP1 GNPTG WWC2 PVT1 GPT2 RERE PPP4C ARFRP1 TARDBP PTPRF LZTS2 CNIH1 FTCD
ETS2 GFPT1 GNB1 RHBDF2 APMAP CPNE1 SFPQ PRDM16 SNAI3-AS1 BIRC6 TEAD1 IGF2BP3 SH2B1 TBCD IQSEC1 DRD4 FMNL2 KDM6B ZXDC FOXN3 IGF2BP1 DENND1A LSM14B CDC42EP1 LINC00261
EPAS1 FBXO11 UGDH SACK1H BMP4 DEAF1 EXT1 GNPNAT1 NPAS2 CCDC85C MSI2
